Mitochondrial proton-transporting atp synthase complex assembly factors (MCV-AF)
Drosophila melanogaster, FlyBase gene groups

Identifier: FBgg0002039
Parent terms: subgroup of Mitochondrial oxphos complex assembly factors (OXP-AF)

Members (6):
CG11699 CG7506 l(2)k14505 CG5131 CG10340 CG34117
